Gene set: TG(22:1(13Z)/18:4(6Z,9Z,12Z,15Z)/22:4(7Z,10Z,13Z,16Z))
Species: Homo sapiens
Database: Harmonizome dataset HMDB Metabolites of Enzymes
Link: http://www.hmdb.ca/metabolites/HMDB51824
Set type: metabolite
Association: protein-metabolite associations by manual literature curation
Measurement: association by literature curation

Genes (34):
- LIPA (lipase A, lysosomal acid type)
- DGAT2 (diacylglycerol O-acyltransferase 2)
- CES1 (carboxylesterase 1)
- CPT1A (carnitine palmitoyltransferase 1A)
- PNLIPRP2 (pancreatic lipase related protein 2 (gene/pseudogene))
- PNPLA3 (patatin like domain 3, 1-acylglycerol-3-phosphate O-acyltransferase)
- MOGAT3 (monoacylglycerol O-acyltransferase 3)
- CD36 (CD36 molecule (CD36 blood group))
- PNLIP (pancreatic lipase)
- APOA5 (apolipoprotein A5)
- PNPLA4 (patatin like domain 4, phospholipase and triacylglycerol lipase)
- LIPE (lipase E, hormone sensitive type)
- CPT1B (carnitine palmitoyltransferase 1B)
- APOA4 (apolipoprotein A4)
- CETP (cholesteryl ester transfer protein)
- PLB1 (phospholipase B1)
- SLC27A1 (solute carrier family 27 member 1)
- PNLIPRP1 (pancreatic lipase related protein 1)
- CEL (carboxyl ester lipase)
- MOGAT1 (monoacylglycerol O-acyltransferase 1)
- APOB (apolipoprotein B)
- P4HB (prolyl 4-hydroxylase subunit beta)
- MTTP (microsomal triglyceride transfer protein)
- MGLL (monoglyceride lipase)
- APOA1 (apolipoprotein A1)
- DGAT1 (diacylglycerol O-acyltransferase 1)
- LIPC (lipase C, hepatic type)
- APOE (apolipoprotein E)
- LPL (lipoprotein lipase)
- APOC3 (apolipoprotein C3)
- LIPG (lipase G, endothelial type)
- CPT2 (carnitine palmitoyltransferase 2)
- LIPF (lipase F, gastric type)
- MOGAT2 (monoacylglycerol O-acyltransferase 2)
